Organism: Homo sapiens
Source: GenCC gene-disease validity submissions

Genes (1):
- CAV3 (caveolin 3): strong (autosomal recessive, Labcorp Genetics (formerly Invitae)) PMID:9536092 PMID:11251997

Disease: autosomal dominant limb-girdle muscular dystrophy type 1C
Identifier: MONDO:0011910
